lamellipodia
Homo sapiens, Harmonizome dataset Phosphosite Textmining Biological Term Annotations

Set type: biological term
Association: protein-biological term associations by occurrence of biological term in abstracts of publications describing phosphosite on protein
Measurement: association by text-mining

Genes (63):
- FYN (FYN proto-oncogene, Src family tyrosine kinase)
- EVL (Enah/Vasp-like)
- MYL9 (myosin light chain 9)
- LASP1 (LIM and SH3 protein 1)
- PLD2 (phospholipase D2)
- MSN (moesin)
- AKT1 (AKT serine/threonine kinase 1)
- SSH1 (slingshot protein phosphatase 1)
- CSPG4 (chondroitin sulfate proteoglycan 4)
- FYB1 (FYN binding protein 1)
- EZR (ezrin)
- MST1R (macrophage stimulating 1 receptor)
- VIL1 (villin 1)
- CRYAB (crystallin alpha B)
- VASP (vasodilator stimulated phosphoprotein)
- INPPL1 (inositol polyphosphate phosphatase like 1)
- CORO1B (coronin 1B)
- VIM (vimentin)
- ARHGEF2 (Rho/Rac guanine nucleotide exchange factor 2)
- BAIAP2 (BAR/IMD domain containing adaptor protein 2)
- SLK (STE20 like kinase)
- CORO1C (coronin 1C)
- NFKBIA (NFKB inhibitor alpha)
- NPHS1 (NPHS1 adhesion molecule, nephrin)
- PAG1 (phosphoprotein membrane anchor with glycosphingolipid microdomains 1)
- TIAM1 (TIAM Rac1 associated GEF 1)
- CTNND1 (catenin delta 1)
- EGFR (epidermal growth factor receptor)
- MAPK1 (mitogen-activated protein kinase 1)
- MCC (MCC regulator of Wnt signaling pathway)
- GSK3B (glycogen synthase kinase 3 beta)
- CTTN (cortactin)
- CCDC88A (coiled-coil and HOOK domain protein 88A)
- MAPK3 (mitogen-activated protein kinase 3)
- SRC (SRC proto-oncogene, non-receptor tyrosine kinase)
- LSP1 (lymphocyte specific protein 1)
- PTK2 (protein tyrosine kinase 2)
- FOXO1 (forkhead box O1)
- PAK1 (p21 (RAC1) activated kinase 1)
- PXN (paxillin)
- PAK3 (p21 (RAC1) activated kinase 3)
- AMPH (amphiphysin)
- CDH5 (cadherin 5)
- TGFB1I1 (transforming growth factor beta 1 induced transcript 1)
- GSK3A (glycogen synthase kinase 3 alpha)
- DNM2 (dynamin 2)
- NF2 (NF2, moesin-ezrin-radixin like (MERLIN) tumor suppressor)
- EFHD2 (EF-hand domain family member D2)
- STMN1 (stathmin 1)
- ERBB2 (erb-b2 receptor tyrosine kinase 2)
- S100A9 (S100 calcium binding protein A9)
- ARAP3 (ArfGAP with RhoGAP domain, ankyrin repeat and PH domain 3)
- BCAR1 (BCAR1 scaffold protein, Cas family member)
- PRKCA (protein kinase C alpha)
- RET (ret proto-oncogene)
- CFL1 (cofilin 1)
- ARHGEF7 (Rho guanine nucleotide exchange factor 7)
- ENAH (ENAH actin regulator)
- MYL12B (myosin light chain 12B)
- APBB1 (amyloid beta precursor protein binding family B member 1)
- CAPN2 (calpain 2)
- WASF3 (WASP family member 3)
- GMFG (glia maturation factor gamma)
